# regulation of alpha-glucan metabolic process

Organism: Arabidopsis thaliana
Source: Gene Ontology annotations
Aspect: biological process
Evidence codes: IDA direct assay

Any process that modulates the frequency, rate or extent of the chemical reactions and pathways involving alpha-glucans.

Genes annotated directly (1):
- AT1G42430 (inactive purple acid phosphatase-like protein): involved in, IDA PMID:29681129

Identifier: GO:0032948
Synonyms: regulation of alpha-glucan metabolism
Parent terms: is a regulation of polysaccharide metabolic process
Regulates: regulates alpha-glucan metabolic process
